microRNA: mmu-miR-6352
Species: Mus musculus
Database: DIANA-TarBase v9

Targets supported by HITS-CLIP (10):
- Afg3l2 (AFG3-like AAA ATPase 2)
- Atp2a2 (ATPase, Ca++ transporting, cardiac muscle, slow twitch 2)
- Cdk2ap2 (cyclin dependent kinase 2 associated protein 2)
- Golt1b (golgi transport 1B)
- H2-K1 (histocompatibility 2, K1, K region)
- Npat (nuclear protein in the AT region)
- Pclaf (PCNA clamp associated factor)
- Pom121 (nuclear pore membrane protein 121)
- Setd5 (SET domain containing 5)
- Supt6 (SPT6, histone chaperone and transcription elongation factor)
